Phenotype: stem cell population maintenance
Species: Danio rerio
Database: ZFIN single-gene phenotypes, by affected structure or process
Description: The process by which an organism or tissue maintains a population of stem cells of a single type. This can be achieved by a number of mechanisms: stem cell asymmetric division maintains stem cell numbers; stem cell symmetric division increases them; maintenance of a stem cell niche maintains the conditions for commitment to the stem cell fate for some types of stem cell; stem cells may arise de novo from other cell types.
Identifier: GO:0019827
Parent terms: is a multicellular organismal process; is a maintenance of cell number
Child terms with annotated genes: germ-line stem cell population maintenance (3); neuronal stem cell population maintenance (3)
Aspect: biological process

Genes whose perturbation gives this phenotype (2):
- lrp2a (low density lipoprotein receptor-related protein 2a): (disrupted) lrp2a<mw1/mw1> ZDB-PUB-110317-36
- med14 (mediator complex subunit 14): (decreased occurrence) med14<m628/m628> ZDB-PUB-150317-4

Further genes annotated to more specific terms (6):
- gle1 (GLE1 RNA export mediator)
- adad1 (adenosine deaminase domain containing 1 (testis-specific))
- notch1b (notch receptor 1b)
- nanos3 (nanos homolog 3)
- nanos2 (nanos homolog 2)
- ap4s1 (adaptor related protein complex 4 subunit sigma 1)
